Organism: Homo sapiens
Source: Enrichr library BioPlex 2017
Set type: proteins that physically interact with the named protein or belong to its complex
Resource: http://bioplex.hms.harvard.edu/

Genes (13):
CST4, SERPINB1, AMY1C, PIGR, JCHAIN, ZG16B, CST1, MUC7, IGHA1, IGKC, CST2, PRB1, OXSM

Gene list: GTF2B
